# tryptophan 5-monooxygenase activity

Organism: Gallus gallus
Source: Gene Ontology annotations
Aspect: molecular function
Evidence codes: IBA biological aspect of ancestor; IEA electronic annotation; ISS sequence or structural similarity

Catalysis of the reaction: L-tryptophan + tetrahydrobiopterin + O2 = 5-hydroxy-L-tryptophan + 4-alpha-hydroxytetrahydrobiopterin + H2O.

Genes annotated directly (2):
- TPH1 (tryptophan hydroxylase 1): enables, IEA; IBA; ISS
- TPH2 (tryptophan hydroxylase 2): enables, IEA; IBA

Identifier: GO:0004510
Synonyms: L-tryptophan hydroxylase activity
Parent terms: is a oxidoreductase activity, acting on paired donors, with incorporation or reduction of molecular oxygen, reduced pteridine as one donor, and incorporation of one atom of oxygen
